catalytic activity
Gallus gallus, Gene Ontology annotations

Catalysis of a biochemical reaction at physiological temperatures. In biologically catalyzed reactions, the reactants are known as substrates, and the catalysts are naturally occurring macromolecular substances known as enzymes. Enzymes possess specific binding sites for substrates, and are usually composed wholly or largely of protein, but RNA that has catalytic activity (ribozyme) is often also regarded as enzymatic.

Identifier: GO:0003824
Synonyms: enzyme activity
Parent terms: is a molecular_function
Child terms with annotated genes: cyclase activity (22); oxidoreductase activity (578); transferase activity (1979); hydrolase activity (2004); lyase activity (168); isomerase activity (335); ligase activity (178); demethylase activity (34); peptidoglycan muralytic activity (5); catalytic activity, acting on a protein (1917); catalytic activity, acting on a nucleic acid (681); deacylase activity (58); non-ribosomal peptide synthetase activity (1)
Aspect: molecular function
Further genes annotated only to more specific terms: 4670
Evidence codes: IEA electronic annotation; ISS sequence or structural similarity; TAS traceable author statement

Genes annotated directly (1):
- CAPN3 (calpain 3): enables, IEA; ISS

Genes annotated directly: enables, IEA (194):
A0A8V0WZG9, A0A8V0X675, A0A8V0XC61, A0A8V0XPS2, A0A8V0XVJ6, A0A8V0XX21, A0A8V0YFZ5, A0A8V0YG44, A0A8V0ZIN8, A0A8V0ZN40, A0A8V1AIP3, AADAC, ABHD8, ACCSL, ACLY, ACSF2, ADSL, AGPS, ALDH18A1, ALDH1L2, AMACR, AMY1A, AMY2A, ANGEL1, ANGEL2,
APTX, ASL, AUH, AZIN1, AZIN2, B3GNTL1, BCAT1, BPGM, CDK5RAP1, CDKAL1, CKB, CKMT1B, CKMT2, CNOT6, CNOT6L, D2HGDH, DBH, DEGS1, DEGS2, DNASE1, DNASE1L2, DNASE1L3, ECHDC1, ECHDC2, ECHS1,
ECI1, EEPD1, EHHADH, ELP3, EPHA10, EPHX1, EPHX1L, EPHX2, EPHX3, ERCC5, EXO1, FAAHL, FAH, FAHD1, FAHD2A, FEN1, FH, FHIT, FLAD1, FNTB, FTCD, GART, GATB, GBE1, GCLC,
GEN1, GLA, GLRX, GLUL, GMPR2, GNPAT, GOT1, GOT2, GPHN, GPLD1, GSL, GSTZ1, HACL1, HADHA, HAL, HINT1, HINT2, HINT3, HMGCL, HMGCLL1, HTATIP2, IDI1, ILVBL, IMPDH2, ISPD,
ITCH, LDHA, LDHB, LDHD, LGSN, LIAS, LOC107051134, LOC121108934, MBD4, MDH1, MDH1B, MDH2, MEST, MGMT, MOCOS, MOCS1, MOXD1, MPG, MTAP, MTARC1, MTFMT, MTHFD1, MTHFD2, MTHFD2L, MUT,
MUTYH, MYO5A, NCEH1, NEIL1, NEIL2, NMNAT1, NMNAT2, NMNAT3, NOCT, NTHL1, ODC, OGG1, PAM, PBLD, PCYT1A, PCYT1B, PCYT2, PDE12, PFKFB1, PFKFB2, PFKFB3, PFKFB4, PGAM1, PGGHG, PGGT1B,
PGS1, PHYH, PLA2G6, PLD1, PLD3, PLD4, PLD5, PLD6, PNP, PNPLA1, PNPLA1L, PNPLA4, PNPLA8, PPCDC, PPME1, PTGES2, Q91348, QRSL1, RABGGTB, RCL1, RIOK1, RIOK2, RIOK3, RNGTT, RSAD1,
RSAD2, RTCA, SMPD2, SMPD3, SPO11, SRM, SUCLA2, SUCLG1, SUCLG2, SUGCT, TDP2, TGM3, TIGAR, TXNRD3, TYW1, UEVLD, UPP1, UPP2, WWP2

Shown not to apply (1):
- ASL1 (argininosuccinate lyase 1)

Complexes and other annotated entities (1):
- Hammerhead ribozyme HH9 ribozyme sequence: enables, IEA
